# telomerase inhibitor activity

Organism: Sus scrofa
Source: Gene Ontology annotations
Aspect: molecular function
Evidence codes: IBA biological aspect of ancestor; IEA electronic annotation

Binds to and stops, prevents or reduces the activity of telomerase.

Genes annotated directly (7):
- PINX1 (PIN2 (TERF1) interacting telomerase inhibitor 1): enables, IBA
- TNKS (tankyrase): enables, IEA
- ACD (ACD shelterin complex subunit and telomerase recruitment factor): enables, IEA
- POT1 (protection of telomeres 1): enables, IBA; IEA
- PIF1 (PIF1 5'-to-3' DNA helicase): enables, IEA
- TEN1 (TEN1 subunit of CST complex): enables, IBA
- A0A8W4FP46: enables, IBA

Identifier: GO:0010521
Parent terms: is a enzyme inhibitor activity
